regulation of protein localization to synapse
Bos taurus, Gene Ontology annotations

Any process that modulates the frequency, rate or extent of protein localization to synapse.

Identifier: GO:1902473
Synonyms: regulation of protein localisation to synapse
Parent terms: is a regulation of protein localization
Regulates: regulates protein localization to synapse
Child terms with annotated genes: regulation of neurotransmitter receptor localization to postsynaptic specialization membrane (11); regulation of neurotransmitter receptor transport, endosome to postsynaptic membrane (1)
Aspect: biological process
Evidence codes: IEA electronic annotation

Genes annotated directly (1):
- ABHD17B (abhydrolase domain containing 17B, depalmitoylase): involved in, IEA

Further genes annotated to more specific terms (12):
ADAM10, ARHGAP44, DAG1, GABARAP, GPC4, HRAS, NETO1, NETO2, OGT, RAP1A, TMEM108, TRAF6
